transcription factor TFIID complex (GO:0005669)
Saccharomyces cerevisiae, YeastEnrichr library GO Cellular Component 2018

Set type: genes annotated to a Gene Ontology cellular component

Genes (16):
- TAF4 (Taf4p)
- TAF9 (chromatin modification protein)
- TAF7 (TATA-binding protein-associated factor TAF7)
- TAF2 (transcription initiation factor TFIID subunit TAF2)
- TAF12 (Taf12p)
- TAF1 (histone acetyltransferase)
- SPT15 (TATA-binding protein)
- TAF6 (TATA-binding protein-associated factor TAF6)
- TAF8 (Taf8p)
- TAF3 (Taf3p)
- TAF13 (Taf13p)
- TAF5 (chromatin modification protein)
- SPT3 (transcriptional regulator SPT3)
- TAF14 (TATA-binding protein-associated factor TAF14)
- TAF11 (TATA-binding protein-associated factor TAF11)
- TAF10 (Taf10p)
